Organism: Bos taurus
Source: Gene Ontology annotations
Aspect: biological process
Evidence codes: IEA electronic annotation

Genes annotated directly (1):
- NF2 (NF2, moesin-ezrin-radixin like (MERLIN) tumor suppressor): involved in, IEA

GO term: Schwann cell proliferation
The multiplication or reproduction of Schwann cells, resulting in the expansion of their population. Schwann cells are a type of glial cell in the peripheral nervous system.
Identifier: GO:0014010
Parent terms: is a glial cell proliferation
